Set: Hfe effect on hepcidin production
Species: Homo sapiens
Database: Harmonizome dataset WikiPathways Pathways 2024
Link: https://www.wikipathways.org/pathways/WP3924.html
Set type: pathway
Association: protein-pathway associations from curated pathways
Measurement: association by literature curation

Genes (7):
TMPRSS6, HFE, HJV, ID1, HAMP, BMP6, SMAD7
